Organism: Homo sapiens
Source: Human Phenotype Ontology gene annotations

Genes with this phenotype in their diseases (1):
- HOXD13 (homeobox D13): syndactyly type 5 (OMIM:186300, 12/13)

Phenotype: Ulnar deviation of the 5th finger
Displacement of the 5th finger towards the ulnar side.
Identifier: HP:0009180
Parent terms: is a Deviation of the 5th finger; is a Ulnar deviation of finger
